Organism: Canis lupus familiaris
Source: Gene Ontology annotations
Aspect: biological process
Evidence codes: IBA biological aspect of ancestor; IEA electronic annotation; ISS sequence or structural similarity

Genes annotated directly (5):
- FCER1G (Fc epsilon receptor Ig): involved in, IEA
- GNAQ (G protein subunit alpha q): involved in, ISS
- HRG (histidine rich glycoprotein): involved in, IBA; IEA
- SYK (spleen associated tyrosine kinase): involved in, IEA
- TEC (tec protein tyrosine kinase): involved in, IEA

Further genes annotated to more specific terms (19):
APOE, GP9, PEAR1, PDGFRA, TLR4, TMX1, VPS33B, PDGFB, MMRN1, ADGRG1, PRKCD, ADAMTS18, CD9, PDPN, SH2B3, ALOX12, EMILIN2, SVEP1, CTSG

GO term: regulation of platelet activation
Any process that modulates the rate or frequency of platelet activation. Platelet activation is a series of progressive, overlapping events triggered by exposure of the platelets to subendothelial tissue.
Identifier: GO:0010543
Parent terms: is a regulation of cell activation
Regulates: regulates platelet activation
Child terms with annotated genes: negative regulation of platelet activation (9); positive regulation of platelet activation (4); regulation of platelet aggregation (13)
